Organism: Homo sapiens
Source: TFLink, small- and large-scale evidence

Targets (1281):
AAMDC, AASS, ABCA7, ABCA9, ABCC2, ABCD2, ABCG1, ABHD17B, ABHD2, ABHD8, ABTB3, ACSF2, ACTA2, ACTB, ACTL6A, ACTMAP, ACTN3, ADAM9, ADAMTS17, ADAMTSL1, ADAMTSL5, ADCK2, ADGRF3, ADPGK, AGO3,
AGPAT1, AGPAT4, AK2, AKAP11, AKIRIN2, AKNA, AKT2, ALDH1A1, ALDH6A1, ALDOA, ALG10B, ALG5, ALKBH6, ALKBH7, ALPK1, AMBRA1, ANAPC5, ANGEL2, ANK3, ANKHD1, ANKHD1-EIF4EBP3, ANKRD13A, ANKRD27, ANKRD54, ANO10,
ANP32E, ANXA4, AOC1, AP2S1, AP3M2, APLP1, APOBEC3H, APOLD1, APTX, ARHGAP28, ARHGEF9, ARID1A, ARID3B, ARL15, ARL4D, ARL5B, ARNT, ASAH2B, ASF1A, ASNS, ASPH, ASXL1, ATF2, ATF4, ATF7,
ATF7-NPFF, ATF7IP, ATF7IP2, ATG2A, ATP4A, ATP5F1B, ATP5IF1, ATP5MC3, ATP5PF, ATP6V1E1, ATXN2, AURKAIP1, AVPI1, BABAM1, BAG1, BAG2, BAZ2A, BAZ2B, BBIP1, BBS10, BBX, BCL2, BCL2L13, BEX4, BFSP1,
BIRC3, BIVM, BLVRB, BLZF1, BMS1, BORA, BORCS7, BPGM, BPNT1, BRCA1, BRIP1, BRPF1, BSDC1, BTD, BTF3L4, BTN2A1, BTN2A2, C11orf24, C12orf57, C16orf95, C18orf21, C19orf38, C1GALT1, C1QTNF6, C21orf58,
C5orf22, C9orf43, C9orf72, C9orf85, CA13, CACNB3, CALR, CAMTA1, CAND1, CAPS2, CARD8, CAT, CATSPERG, CBLB, CBR1, CBX5, CCAR1, CCDC117, CCDC14, CCDC150, CCDC51, CCDC61, CCDC71L, CCDC82, CCDC85C,
CCHCR1, CCKBR, CCNB1IP1, CCNC, CCND3, CCNI2, CCNK, CCNT2, CD83, CDC50A, CDC5L, CDCA2, CDH1, CDK1, CDK11A, CDK12, CDK16, CDK19, CDK5R2, CDK5RAP1, CDKN2AIP, CDKN2D, CDR2L, CDV3, CENPA,
CENPF, CENPN, CENPU, CEP44, CEP57, CEP95, CFAP144, CFAP20, CFLAR, CHCHD10, CHCHD4, CHCHD5, CHD2, CHD4, CHD8, CHEK1, CHFR, CHMP5, CHRNB4, CHSY1, CIBAR1, CIC, CIT, CKS1B, CLCN3,
CMC2, CNNM2, CNNM3, CNOT1, CNPY3, COA4, COA6, COL9A3, COMMD4, COMMD6, COPS4, COPS7B, COQ3, COQ8A, COX10, COX14, COX16, COX17, COX6B1, COX8A, CPT1C, CRADD, CRAMP1, CREB3L4, CREB5,
CREBL2, CRELD1, CRK, CRYZL1, CS, CSGALNACT1, CSNK1G3, CSRNP3, CSTF3, CTDSPL2, CYB5B, CYBC1, CYP2R1, CYP4X1, CYTH2, DALRD3, DAPK2, DAPK3, DBF4B, DBP, DCAF6, DCTN4, DCTPP1, DCXR, DDOST,
DDX5, DDX50, DDX55, DEDD2, DEPP1, DERL3, DGUOK, DHDH, DHFR, DHTKD1, DHX8, DIABLO, DIP2C, DIPK2A, DKKL1, DLX6, DMAC2, DMAP1, DMRTA2, DMXL1, DNAAF3, DNAAF6, DNAI3, DNAJA1, DNAJB4,
DNAJC12, DNAJC7, DNAJC8, DNM2, DOHH, DORIP1, DPF3, DPH1, DPYSL2, DRC12, DROSHA, DSTN, DTL, DUSP6, DUSP7, DZIP1L, EBF1, ECH1, EEF1D, EEIG2, EFCAB11, EGLN2, EHBP1, EIF2AK3, EIF2B2,
EIF3F, EIF3H, EIF3K, ELAVL2, ELL, EMC10, EMD, EML2, EN1, ENPP3, ENSA, EPHX1, EPS15, ERC2, ERF, ERGIC2, ERH, ERV3-1, ESRRB, ESYT1, ETV1, ETV4, ETV5, ETV6, EVI5,
EVI5L, EXD3, EXOC4, EXOSC3, EXOSC8, EXTL3, FAM111B, FAM114A2, FAM117B, FAM135A, FAM13A, FAM168A, FAM222B, FAM228B, FAM43A, FAM76A, FAM76B, FANCM, FAXDC2, FBLN5, FBRS, FBXL8, FBXO16, FBXO21, FBXO24,
FBXO27, FBXO32, FBXO5, FBXO8, FDFT1, FDXR, FEZ1, FGFR1OP2, FKBP14, FKBP3, FN1, FNDC3A, FOSL2, FOXC1, FREM2, FRRS1, FRYL, FTL, FXR1, FZD2, G2E3, G3BP2, GABPA, GADD45A, GALM,
GALNT9, GALNTL5, GARIN5A, GAS7, GBA1, GBF1, GCAT, GDF11, GDI2, GIN1, GJA1, GLA, GLDC, GLMN, GLRX5, GLYATL1, GNA12, GNAI2, GNAL, GOLGB1, GOLPH3L, GPATCH2, GPBP1, GPC2, GPHA2,
GPR137, GPR158, GPR180, GRAMD2B, GRB2, GRB7, GRK6, GRN, GRPEL1, GRPEL2, GRPR, GRWD1, GTF2H4, GTPBP2, GTPBP3, GUCY1B1, H2AC11, H2AC20, H2AC25, H2AC6, H2BC13, H2BC21, H2BC26, H2BC5, H3-3A,
H4C1, HACL1, HACL2, HDAC6, HDAC8, HDGFL2, HERPUD1, HINT2, HLA-A, HLA-C, HLA-DPB1, HLA-F, HLCS, HLTF, HMGA1, HMGA2, HMGB1, HMGB2, HMGCS1, HMGN1, HMGN3, HMGN5, HNRNPA1, HNRNPD, HNRNPH2,
HNRNPK, HNRNPUL1, HOMER1, HS3ST3B1, HSD11B1L, HSD17B12, HSPA1A, HSPA1B, HSPA2, HSPB6, HSPD1, HSPE1, HSPE1-MOB4, HYI, HYKK, IBTK, ICAM5, ID1, ID4, IDI1, IER5L, IFI6, IFIT1, IFT140, IFT27,
IFT38, IGF2BP3, IGFL4, IGFLR1, IL1RAP, ILF2, ILF3, IMP3, IMP4, ING1, INPP5B, INTS13, INTS14, INTS3, INTS7, IPO4, IQCN, ISCA2, ISOC2, ITGB1BP2, ITSN1, IVD, IZUMO1, JAKMIP2, JMJD4,
JPT2, JRK, KANSL1, KANTR, KAT5, KAT6B, KAT8, KCNAB2, KCNC3, KCTD5, KCTD9, KDM3A, KDM4A, KDM8, KDSR, KHSRP, KIAA0408, KIAA1217, KIAA1586, KIFAP3, KLHL20, KMT5A, KPNA4, KRR1, KRT38,
LAMTOR4, LARP4, LAS1L, LCA5, LDHB, LENG8, LETMD1, LGALS1, LGR4, LIN52, LIPG, LMAN2, LNP1, LNX2, LRCH4, LRIF1, LRP10, LRRC17, LRRC27, LRRC49, LRRK2, LSM8, LTN1, LUZP1, LYPD6,
LYRM7, LYSMD1, LYSMD3, LZIC, LZTFL1, MAD2L1BP, MAEA, MAFB, MAGI3, MAGOH, MAGOHB, MALSU1, MAML1, MAN2C1, MAP3K13, MAP3K3, MAP3K7, MAP3K9, MAP4K1, MAPK1, MAPKBP1, MAPRE1, MARCHF2, MASTL, MAT2B,
MAU2, MBIP, MBNL2, MCCC1, MCL1, MCM3, MCM3AP, MCM5, MCM6, MCM9, MCUR1, MDC1, MDN1, MED18, MED21, MED23, MED29, MEIOC, MEOX1, METTL13, METTL17, METTL9, MEX3C, MFAP3, MFAP3L,
MGAM2, MIA3, MICB, MICOS13, MIEF2, MIGA2, MIIP, MLC1, MLLT1, MMP11, MMS22L, MNT, MORC3, MORF4L2, MPC2, MPP2, MPP7, MPRIP, MR1, MRPL18, MRPL44, MRPL51, MRPS14, MRPS9, MRTFA,
MSANTD4, MSH3, MSTO1, MT-ND4, MT-ND6, MTF2, MTFR2, MTHFD2, MTHFS, MTMR4, MTMR9, MTOR, MTR, MTRF1L, MVB12A, MVD, MXD3, MYB, MYBBP1A, MYL1, MYL11, MYO19, MYO1B, MZT1, N4BP1,
N4BP2L2, NAA35, NABP2, NAE1, NANP, NATD1, NBR1, NCAPD2, NCEH1, NCKAP5L, NCLN, NCOA4, NCOR2, NDE1, NDRG4, NDUFA11, NDUFAF3, NDUFAF8, NDUFB11, NDUFS7, NDUFS8, NEDD9, NEFH, NEU1, NF2,
NFATC3, NFIA, NFKBIB, NFYB, NFYC, NGDN, NHSL1, NIF3L1, NIPAL3, NKIRAS2, NKX3-2, NLGN2, NLK, NME1, NME2, NME7, NME9, NMNAT1, NOP16, NOSIP, NOXA1, NPC2, NPHP3, NPHS1, NPPC,
NR1H2, NR2C2AP, NR3C2, NRBF2, NSUN4, NSUN6, NTPCR, NUCB1, NUDT15, NUF2, NUP43, NUP62CL, NUP98, NXT2, OGG1, OLIG1, OR2I1, OS9, OTUD6B, OXR1, OXSR1, P4HA1, P4HB, PAAF1, PAF1,
PAK4, PANK1, PANK3, PAPSS2, PARP4, PAX6, PAXBP1, PBX1, PBXIP1, PCLAF, PCNT, PCP4L1, PCYT1A, PDE4B, PDE4D, PDE6D, PDK4, PDP2, PDXP, PEX11G, PEX13, PFKFB2, PGAP2, PGD, PGM2L1,
PHACTR4, PHC1, PHETA1, PHF14, PHF21A, PHF23, PHGDH, PHLDB2, PHPT1, PHTF2, PHYH, PIGBOS1, PIGW, PIH1D1, PIK3R3, PIN4, PIP4P1, PJA2, PKD1L2, PKM, PLAUR, PLCL1, PLEKHA8, PLEKHG2, PLK1,
PLPP7, PMEL, PNPO, PNRC1, POC5, POGLUT2, POLA2, POLE3, POLR1C, POLR1D, POLR2B, POLR2I, POLR3GL, PPIF, PPIG, PPIL3, PPIP5K2, PPOX, PPP1R3F, PPP2R1A, PPP2R5B, PPP2R5C, PPP6R3, PQBP1, PRC1,
PRDX5, PRKAB2, PRKACB, PROSER3, PRPS1, PRR13, PRR14, PRRC2A, PRRG2, PRRT2, PRUNE2, PSAP, PSCA, PSENEN, PSMA1, PSMA6, PSMB3, PSMB7, PSMC4, PSMD11, PSMD3, PTER, PTH, PTK2B, PTMA,
PTPN1, PTPRO, PTPRS, PTRH2, PTTG1, PUM3, PUS10, PWWP2A, PXDC1, R3HDM1, RAB18, RAB27A, RAB39A, RAB3A, RAB4B, RAB5B, RAB6A, RABAC1, RAD52, RAET1G, RAI14, RANBP3L, RAP2A, RAP2B, RARB,
RBBP4, RBBP8, RBIS, RBM10, RBM15, RBM4, RBM42, RCAN1, RCC1, RECQL5, REV3L, RFX1, RGL2, RGMB, RGS4, RGS5, RGS9BP, RHEB, RHEBL1, RHOA, RHOF, RMI1, RND1, RNF167, RNF6,
RNFT1, RO60, RPA2, RPL23, RPL27, RPL29, RPL36, RPL37, RPL5, RPS11, RPS15A, RPS19, RPS20, RPS24, RPS6, RPS6KB1, RPS7, RSPH3, RSPH4A, RTTN, RUBCN, RUNDC3B, RYR2, S100A11, SACK1D,
SAMTOR, SAP30BP, SCNM1, SCOC, SDE2, SDHAF1, SDR39U1, SEC22C, SEC63, SELENOI, SELENOP, SERINC5, SERTAD1, SESN3, SETD3, SETD5, SF1, SF3A3, SF3B6, SFN, SFPQ, SFT2D3, SH3BGR, SH3BGRL, SH3RF2,
SHC1, SHOC2, SHPRH, SIRT2, SLC11A2, SLC12A2, SLC1A3, SLC24A1, SLC25A11, SLC25A25, SLC25A30, SLC26A11, SLC26A2, SLC29A1, SLC35F2, SLC36A1, SLC38A2, SLC39A1, SLC39A3, SLC39A9, SLC43A2, SLC71A1, SLC7A11, SLC9B2, SLF2,
SLFN12, SLU7, SMAD6, SMCR8, SMG8, SNAI2, SNAP47, SNAPC1, SNCA, SNRPA, SNRPB2, SNX12, SOCS5, SOD1, SOX9, SP1, SP2, SPACA5, SPAG4, SPAG7, SPAG9, SPATA13, SPATA17, SPC24, SPOCD1,
SPRY4, SPRYD3, SPTBN4, SPTLC2, SRF, SRGAP3, SRSF1, SSB, SSBP1, SSX2IP, ST20, ST6GALNAC2, STAG2, STAG3, STAT2, STK17A, STK40, STOX2, STPG1, STRIP1, STX16, STX16-NPEPL1, SUCLA2, SUCO, SUGP1,
SULF1, SUOX, SYCE3, TACC2, TARS1, TARS2, TATDN2, TBC1D10B, TBC1D12, TBC1D22A, TBC1D31, TBCB, TBCE, TBX18, TBX3, TCEAL4, TCERG1, TCF19, TCF4, TCP1, TCTA, TDP1, TDRKH, TEKT1, TEPSIN,
TES, TESK2, THAP10, THAP7, THOC2, TICRR, TIGD5, TIMM17B, TIMM44, TIPIN, TJP3, TLX3, TM2D2, TMA16, TMA7, TMBIM6, TMCO1, TMED1, TMEM123, TMEM160, TMEM161B, TMEM184C, TMEM185B, TMEM209, TMEM231,
TMEM242, TMEM256, TMEM256-PLSCR3, TMEM263, TMEM33, TMEM41A, TMEM45A, TMEM60, TMOD1, TMSB10, TMT1A, TMX1, TMX2, TNFAIP8, TNFRSF10B, TNFRSF10D, TNKS, TNPO2, TNPO3, TNRC6B, TOMM20, TOMM40L, TOMM70, TOP2A, TOP3A,
TP53BP1, TPRA1, TRADD, TRAF2, TRAF4, TRAF7, TRAV10, TRIB1, TRIM11, TRIM24, TRIM28, TRIM35, TRIM37, TRIM38, TRIM59, TRIM68, TRIOBP, TRIP4, TRIR, TRMT10C, TRMT112, TROAP, TSC22D2, TSC22D4, TSLIG1,
TTC14, TTC17, TTC23, TTC27, TTC4, TTF2, TTLL5, TTYH2, TUBA1A, TUBA1C, TUBD1, TUBGCP6, TUFT1, TUT1, TVP23B, TXNDC12, TXNDC15, TXNIP, U2AF1L4, UBA1, UBALD2, UBASH3B, UBB, UBC, UBE2D3,
UBE2T, UBP1, UCHL5, UHRF2, UIMC1, UNK, UNKL, UPRT, UQCC5, USE1, USF3, USO1, USP1, USP30, USP54, USPL1, UTP3, UTP6, VAMP1, VARS2, VAV3, VKORC1, VMA22, VMAC, VMP1,
VPS26C, VPS51, VRK3, WBP1, WBP1L, WDR24, WDR36, WDR37, WDR59, WDR62, WDR74, WDR81, XBP1, XPC, XPO1, YBEY, YIF1B, YIPF3, YJU2, YME1L1, YOD1, YPEL1, YPEL3, YPEL5, ZBTB22,
ZBTB35, ZBTB40, ZBTB5, ZC3H12C, ZC3H6, ZC3HC1, ZCCHC2, ZDHHC12, ZDHHC24, ZFP28, ZIK1, ZNF107, ZNF114, ZNF117, ZNF136, ZNF138, ZNF140, ZNF143, ZNF146, ZNF155, ZNF160, ZNF182, ZNF217, ZNF219, ZNF221,
ZNF226, ZNF227, ZNF232, ZNF253, ZNF26, ZNF28, ZNF284, ZNF286A, ZNF292, ZNF302, ZNF326, ZNF416, ZNF417, ZNF432, ZNF433, ZNF44, ZNF441, ZNF443, ZNF451, ZNF461, ZNF480, ZNF486, ZNF493, ZNF506, ZNF519,
ZNF555, ZNF561, ZNF563, ZNF564, ZNF565, ZNF566, ZNF568, ZNF569, ZNF570, ZNF575, ZNF579, ZNF587B, ZNF599, ZNF605, ZNF608, ZNF611, ZNF613, ZNF616, ZNF625, ZNF625-ZNF20, ZNF653, ZNF66, ZNF670, ZNF670-ZNF695, ZNF675,
ZNF678, ZNF680, ZNF695, ZNF700, ZNF701, ZNF706, ZNF708, ZNF709, ZNF71, ZNF714, ZNF718, ZNF721, ZNF726, ZNF737, ZNF761, ZNF764, ZNF765, ZNF766, ZNF780B, ZNF783, ZNF799, ZNF8, ZNF808, ZNF829, ZNF83,
ZNF841, ZNF85, ZNF875, ZNF91, ZNF93, ZRANB3

Transcription factor: ZNF350 (zinc finger protein 350)
